GOBP_SKELETAL_MUSCLE_CELL_DIFFERENTIATION
Mus musculus, MSigDB 2026.2.Mm, GO biological process

skeletal muscle cell differentiation

Exact source: GO:0035914

Members (92):
- Egr2 (early growth response 2)
- Sox8 (SRY (sex determining region Y)-box 8)
- Gpc1 (glypican 1)
- Myod1 (myogenic differentiation 1)
- Ankrd33 (ankyrin repeat domain 33)
- Kat8 (K(lysine) acetyltransferase 8)
- Klhl40 (kelch-like 40)
- B4galnt2 (beta-1,4-N-acetyl-galactosaminyl transferase 2)
- Sap30 (Sin3A associated protein 30)
- Ephb1 (Eph receptor B1)
- Egr1 (early growth response 1)
- Lemd2 (LEM domain containing 2)
- Gata4 (GATA binding protein 4)
- Atf3 (activating transcription factor 3)
- Hlf (HLF transcription factor, PAR bZIP family)
- Myf6 (myogenic factor 6)
- Asb2 (ankyrin repeat and SOCS box-containing 2)
- Scx (scleraxis scleraxis bHLH transcription factor)
- Selenon (selenoprotein N)
- Hivep3 (human immunodeficiency virus type I enhancer binding protein 3)
- Mef2c (myocyte enhancer factor 2C)
- Vax1 (ventral anterior homeobox 1)
- Rbm24 (RNA binding motif protein 24)
- Mstn (myostatin)
- Rbfox1 (RNA binding protein, fox-1 homolog (C. elegans) 1)
- Bcl9 (B cell CLL/lymphoma 9)
- Wnt3a (WNT family member 3A)
- Eef2 (eukaryotic translation elongation factor 2)
- Myf5 (myogenic factor 5)
- Dmrta2 (doublesex and mab-3 related transcription factor like family A2)
- Snw1 (SNW domain containing 1)
- Capn3 (calpain 3)
- Six1 (sine oculis-related homeobox 1)
- Emd (emerin)
- Col6a1 (collagen, type VI, alpha 1)
- Myc (Myc proto-oncogene, bHLH transcription factor)
- Mir675 (microRNA 675)
- Sox11 (SRY (sex determining region Y)-box 11)
- Smyd1 (SET and MYND domain containing 1)
- Tbx1 (T-box 1)
- Ankrd2 (ankyrin repeat domain 2)
- Nln (neurolysin (metallopeptidase M3 family))
- Notch1 (notch 1)
- Bcl9l (B cell CLL/lymphoma 9-like)
- Ddx17 (DEAD box helicase 17)
- Megf10 (multiple EGF-like-domains 10)
- Phox2b (paired-like homeobox 2b)
- S100b (S100 protein, beta polypeptide, neural)
- Lemd3 (LEM domain containing 3)
- Uqcc2 (ubiquinol-cytochrome c reductase complex assembly factor 2)
- Nr1d2 (nuclear receptor subfamily 1, group D, member 2)
- Heyl (hairy/enhancer-of-split related with YRPW motif-like)
- Six4 (sine oculis-related homeobox 4)
- Klhl41 (kelch-like 41)
- Myocd (myocardin)
- Eomes (eomesodermin)
- Maff (Maf bZIP transcription factor F)
- Hmg20b (high mobility group 20B)
- Fos (Fos proto-oncogene, AP-1 transcription factor subunit)
- Klf5 (Kruppel-like transcription factor 5)
- Mylk2 (myosin, light polypeptide kinase 2, skeletal muscle)
- Pax5 (paired box 5)
- Large1 (LARGE xylosyl- and glucuronyltransferase 1)
- Btg2 (BTG anti-proliferation factor 2)
- Snhg15 (small nucleolar RNA host gene 15)
- Mir669a-2 (microRNA 669a-2)
- Cdon (cell adhesion associated, oncogene regulated)
- Zfp689 (zinc finger protein 689)
- Nfix (nuclear factor I/X)
- Cited2 (Cbp/p300-interacting transactivator, with Glu/Asp-rich carboxy-terminal domain, 2)
- Ppif (peptidylprolyl isomerase F (cyclophilin F))
- Foxn2 (forkhead box N2)
- Cops2 (COP9 signalosome subunit 2)
- Ddx5 (DEAD box helicase 5)
- Mir669a-3 (microRNA 669a-3)
- Mef2d (myocyte enhancer factor 2D)
- Plagl1 (pleiomorphic adenoma gene-like 1)
- Mcub (mitochondrial calcium uniporter dominant negative beta subunit)
- Pax7 (paired box 7)
- Ankrd1 (ankyrin repeat domain 1)
- Rb1 (RB transcriptional corepressor 1)
- Akirin1 (akirin 1)
- Myog (myogenin)
- Cyp26b1 (cytochrome P450, family 26, subfamily b, polypeptide 1)
- Bmal1 (basic helix-loop-helix ARNT like 1)
- Fktn (fukutin)
- Fkrp (fukutin related protein)
- Nupr1 (nuclear protein transcription regulator 1)
- Pax3 (paired box 3)
- Gm20517 (predicted gene 20517)
- Nr4a1 (nuclear receptor subfamily 4, group A, member 1)
- Gtf3c5 (general transcription factor IIIC, polypeptide 5)
